Organism: Homo sapiens
Source: DisGeNET, all sources
Class: Mental or Behavioral Dysfunction

Score 0.3 or more (7):
ABAT, CRH, ERCC6, FOLR1, MECP2, RPS6KA3, VDAC1

Disease: Psychomotor Disorders
UMLS: C0033922
